Ebola virus disease
Xenopus tropicalis, Alliance of Genome Resources disease annotations

A viral infectious disease that is a hemorrhagic fever, has material basis in Bundibugyo virus (Orthoebolavirus bundibugyoense), Sudan ebolavirus (Orthoebolavirus sudanense), Tai Forest ebolavirus (Orthoebolavirus taiense), or Zaire ebolavirus (Orthoebolavirus zairense), which are transmitted by contact with the body fluids of an infected animal or person, transmitted by contaminated fomites, or transmitted by infected medical equipment. The infection has symptom fever, has symptom headache, has symptom joint pain, has symptom muscle aches, has symptom sore throat, has symptom weakness, has symptom diarrhea, has symptom vomiting, has symptom stomach pain, has symptom rash, has symptom red eyes, has symptom hiccups, and has symptom internal and external bleeding.

Identifier: DOID:4325
Synonyms: Ebola; Ebola disease; Ebola hemorrhagic fever; Ebola Infection; Ebola virus infection
Parent terms: is a Filoviridae Infections; is a Viral Hemorrhagic Fevers
Evidence codes: IEA electronic annotation

Associated genes (1):
- dmbt1l (deleted in malignant brain tumors 1 protein like): marker via orthology, IEA based on CD163 (Hsa)
